# lymphocyte homeostasis

Organism: Danio rerio
Source: Gene Ontology annotations
Aspect: biological process
Evidence codes: IDA direct assay

The process of regulating the proliferation and elimination of lymphocytes such that the total number of lymphocytes within a whole or part of an organism is stable over time in the absence of an outside stimulus.

Genes annotated directly (1):
- tnfsf13 (TNF superfamily member 13): acts upstream of or within, IDA PMID:22197036

Further genes annotated to more specific terms (1):
siva1

Identifier: GO:0002260
Parent terms: is a leukocyte homeostasis
Child terms with annotated genes: T cell homeostasis (1)
